Set: posttranslational
Species: Homo sapiens
Database: Harmonizome dataset GeneRIF Biological Term Annotations
Set type: biological term
Association: gene-biological term associations from literature-supported statements describing functions of genes
Measurement: association by literature curation

Genes (491):
PRKN, MARCKS, PLK1, IL1R2, IL6, SOX2, TNS4, HSPB1, ALB, AASDHPPT, MDM4, TLK2, MGLL, HLA-G, F3, GSTP1, IGF1, CDC45, GGA1, FOXO1, NEWENTRY, RASGRF1, DES, ADAMTS4, APOH,
TTR, PXN, EPB41L1, NFATC1, TERT, SFTPC, PFKM, CYP27A1, UBE3A, CRYAB, HERC2, AGO2, CEP41, PDLIM7, ADAMTS5, CBL, SLC35B2, HPSE, NRAS, MAPK1, VRK2, TNNT2, C1R, KRT13, GABRA4,
VHL, NFE2L1, ABCB1, GCLC, GSN, F8, ROR2, MAD2L1, MDM2, CXCR4, SIGMAR1, LMO2, PCSK6, WNT1, NR0B2, NQO1, TEAD4, CALB1, LPL, PIM3, MEF2C, ASPA, IL18, SIRT5, PML,
SGMS2, GHRL, MMP9, BIRC3, ATP7A, PRKCA, CEBPB, CUL9, FKBP10, CCNT2, NEDD4, FBXO11, MRTFA, SRC, SOD1, THOC1, RCC1, JMJD6, TDP2, BMP1, ORAI1, IL1B, MELTF, KDR, GCK,
IDI2, TUBB3, AQP4, CIITA, NR1I2, DGAT2, BMP15, AKT1, EGFR, SRSF1, SHBG, PRNP, S100A4, TFRC, INS, SEC62, TP73, E4F1, PLEC, ONECUT1, CXCL10, U2AF2, ZNF148, SIRT1, UCN2,
SNCA, DAG1, ITCH, PRSS36, FOXA2, TYR, CREBBP, TAF4B, PRG4, PDHB, HNF4A, CRABP2, LDLR, ABCG2, DAXX, FURIN, FDPS, CORO7, NPM1, FOXC1, CFTR, STT3B, STAT3, MPO, GLYATL2,
SLC9A1, HNRNPH1, PKD1, GCG, H3-3A, CDK1, MIP, VCP, ACOT11, SP3, POLL, LYN, GNLY, POT1, TBX21, NFKB1, RUVBL1, FASLG, DERL1, PARP1, ITM2B, CTLA4, IDH1, KRAS, VWF,
BMI1, HSPA5, SETX, BRCA1, STK11, KIR2DL1, STMN3, GLI1, RHO, ST3GAL3, HMOX1, FKBP8, RELB, NOTCH1, RGS4, H2AZ1, ADRA2A, TMBIM6, PEA15, CD44, PIP, USP7, NOS3, CCNT1, MMP14,
ITGB4, FOXO3, EPOR, UIMC1, FGFR4, OTUB1, EPX, NFE2L2, IL20, SUMO1, KIF18A, MUC4, CCS, KDM8, GSK3B, FOXL2, TREX1, KAT2B, ADIPOQ, ESR2, BTK, GLO1, MPDZ, ACP5, BCL2L1,
NF1, KLK6, DIXDC1, PKLR, CGA, USP15, ETV5, PIM2, MAPT, ASF1B, FKBPL, XPA, EDNRB, PTGS2, REST, EMD, EFNA2, TNF, CCND1, TP53BP2, NOS1, CD63, PPARGC1A, CHAC1, MCOLN1,
KAT5, FHL1, PPARG, HNRNPF, GAST, MCM2, H2AC20, CKM, TWIST1, AKT1S1, DDB2, PRMT5, RCHY1, NF2, ZBTB16, TRAF3, CDKN1B, TXN, TNPO1, GRIK2, TLK1, SQSTM1, CENPA, BIRC5, HDAC6,
ARRB2, IL23A, PDX1, CUX1, DIO2, NANOG, C1S, MCL1, TNFSF11, RPS3, RAB11FIP1, PMEL, CA4, RHOA, HMGB1, ROR1, PBRM1, GPSM3, MGMT, DELEC1, PER2, NFE2, WNT3A, ANXA1, MEPE,
QPCT, FXN, GLIS2, TP53, ST8SIA1, GET3, AGTR1, HSF1, IKZF1, TSC2, ABCC2, MICB, ISG15, E2F1, FGF2, CUL5, CXCL14, ATP2A2, SGK1, AQP2, NDRG1, KMT5A, LHB, TMEM59, NR1H2,
SIRT2, P2RX7, TSHR, SNAI1, H4C16, CSK, LAT, FGF23, PAK2, WRN, MIR506, CORT, AMFR, MBP, CUEDC2, F7, CDH1, POU5F1, DGKZ, RUVBL2, PCNA, ITGA6, APP, BRAF, SUMO2,
DIAPH3, ZMPSTE24, MICA, ABL1, ASF1A, MAPK14, LTF, H3C6, KCNE1, SCN5A, NFYC, PLAUR, CENPF, ABCA1, MMP2, HAMP, DAPK1, MAPKAPK5, HSPA1A, SLC2A4, CHFR, HERC5, BMP4, FGFR1, EDNRA,
APEX1, CSNK2A1, BACE1, LRRK2, CASP8, ATP7B, CD40, SCARB1, PECAM1, IKBKG, BCL2L11, BCL2L14, RELA, OGT, TDP1, CYP1A1, AR, ESR1, SLC31A1, KMT2A, SPP1, SMARCB1, BTRC, MECP2, HMGA1,
GCLM, MYLK, VIM, CDK9, PRDX2, H3-4, FXYD1, ENPP1, ST14, RBM8A, KCND2, CNNM2, NOS2, BFAR, PTEN, BCYRN1, ELAVL1, ACTG1, FUS, HAS1, MELK, PTPN6, TNFSF10, DUOX2, LMNA,
HIC1, HTT, RNASE3, BUB1B, CCNE1, GRIN2B, MPG, ABCG1, CBX5, MAPK8, SPI1, BTD, RUNX1, CFLAR, HTR4, MAX, PRKG1, TRIM50, APOE, NAA10, YAP1, CASK, KCNH2, FGF10, GLI2,
PPP1R10, SLC2A2, AASDH, CRYGB, ID4, DTX3L, RUNX2, CEBPD, HSP90AA1, PIN1, PRKCD, ALDOA, RHOC, RHOB, SP1, GALNT3, BMPR1B, TCHH, RAP1A, PIM1, TP63, CAPG, HMGCR, EHMT2, CTNND1,
FAS, ATP5F1A, SERPINF1, MTA2, BRCA2, PRKCE, EP300, IRF3, CDKN1A, SPRY2, ALPL, EZH2, MMP3, SHH, CCL2, ARF1
